P10.pp
Caenorhabditis elegans, Alliance of Genome Resources curated wild-type expression

post-embryonic cell of pedigree P10.pp

Identifier: WBbt:0007221
Parent terms: is a post-embryonic cell

Genes expressed here (3):
- bar-1 (Beta-catenin/armadillo-related protein 1): (Nematoda Life Stage, in situ reporter) PMID:19154732
- lin-17 (Frizzled-4): (Nematoda Life Stage, in situ reporter) PMID:8804313; (L3 larva Ce, in situ reporter) PMID:19154732
- mab-5 (Homeobox protein mab-5): (Nematoda Life Stage, immunohistochemistry) PMID:8103754
